# Cardiospondylocarpofacial syndrome ORPHA:3238

Organism: Homo sapiens
Source: Enrichr library Orphanet Augmented 2021
Set type: genes associated with a disease
Resource: http://www.orphadata.org/

Genes (101):
ABCE1 API5 AQR ASCC3 ATAD1 BCLAF1 CAND1 CEBPZ CNOT7 CPSF6 CUL5 CWC22 DCAF17 DDX50 DHX15 DHX9 DIS3 ELMOD2 ETAA1 EXOC2 EXOC5 FBXO30 FXR1 G3BP1 GABPA
GOPC GTF3C3 HAUS6 HBS1L HNRNPR IREB2 LRRC40 LTN1 MAP3K7 MARCHF7 MATR3 MIB1 MTREX NAA15 NCBP1 NOC3L NUDT21 NUP133 NUP54 NUP58 OBI1 OPA1 ORC3 OSBPL8 OTUD6B
PAQR3 PDS5A PIBF1 PLRG1 POLR2B PPIL4 PPP4R2 PRP4K PRPF39 PRPF40A PTAR1 RANBP6 RARS2 RBM12 RBM12B RBM27 RMP64 RNGTT RPAP3 RPE SCYL2 SKIC3 SMARCA5 SMARCAD1 TAF2
TASOR TMX3 TNPO1 TPR TRIP12 U2SURP UBA2 UBA6 VIRMA WAPL WDR36 WDR75 WRN XPO1 XPO4 XRN2 YME1L1 ZFR ZMYM4 ZNF12 ZNF146 ZNF644 ZNF770 ZRANB2 ZUP1
ZZZ3
